FASN
Homo sapiens, Harmonizome dataset Pathway Commons Protein-Protein Interactions

fatty acid synthase. The enzyme encoded by this gene is a multifunctional protein. Its main function is to catalyze the synthesis of palmitate from acetyl-CoA and malonyl-CoA, in the presence of NADPH, into long-chain saturated fatty acids. In some cancer cell lines, this protein has been found to be fused with estrogen receptor-alpha (ER-alpha), in which the N-terminus of FAS is fused in-frame with the C-terminus of ER-alpha. [provided by RefSeq, Jul 2008] (NCBI Entrez Gene Database, 2194)

Link: http://www.ncbi.nlm.nih.gov/gene/2194
Set type: interacting protein
Association: protein-protein associations from low-throughput or high-throughput protein-protein interaction data
Measurement: association by data aggregation

Genes (2248):
A2M AAK1 AARS1 AASDHPPT ABAT ABCD1 ABCD3 ABCE1 ABCF1 ABCF3 ACAA1 ACACA ACAD9 ACADM ACADVL ACAT1 ACBD5 ACIN1 ACLY ACO2 ACOT8 ACOX1 ACP1 ACSL3 ACSL4
ACSL5 ACSM3 ACSS2 ACTA1 ACTA2 ACTB ACTBL2 ACTC1 ACTG1 ACTG2 ACTL6A ACTN1 ACTN2 ACTN3 ACTN4 ACTR1A ACTR2 ACTR3 ADAMTSL4 ADAP1 ADD1 ADD3 ADK ADNP ADRA1B
AFDN AFG2A AFG2B AFG3L2 AGL AGO1 AGO2 AGO3 AGPAT5 AGPS AGR2 AHCY AHNAK AHSA1 AIFM1 AIMP1 AIMP2 AIP AK2 AKAP1 AKAP11 AKAP5 AKAP7 AKAP8 AKAP8L
AKAP9 AKR7A2 AKT1 ALAD ALB ALDH18A1 ALDH1B1 ALDH1L2 ALDH2 ALDH3A2 ALDH9A1 ALDOA ALDOC ALYREF AMOT AMOTL1 AMOTL2 AMPD1 ANAPC1 ANAPC2 ANAPC7 ANK2 ANKHD1 ANKRD17 ANLN
ANP32A ANP32B ANPEP ANXA1 ANXA11 ANXA2 ANXA4 ANXA5 ANXA7 AOAH AP1B1 AP2A1 AP2B1 AP2M1 AP2S1 AP3B1 AP3D1 AP3S1 APBB1IP APEH APEX1 API5 APLP1 APOA1 APOBEC3B
APOC1 APOE APRT AQR ARAP1 ARCN1 ARF1 ARF3 ARF4 ARF5 ARF6 ARFGEF2 ARFIP1 ARG1 ARGLU1 ARHGAP1 ARHGAP21 ARHGAP32 ARHGAP4 ARHGAP8 ARHGDIB ARHGEF1 ARHGEF2 ARHGEF6 ARHGEF7
ARID1A ARL1 ARL2 ARMC2 ARPC3 ARPC4 ARPC5 ARPC5L ARR3 ARRB1 ARRB2 ASAH1 ASNS ASS1 ATAD1 ATAD3A ATAD3C ATG3 ATG4A ATG4B ATG7 ATIC ATL3 ATM ATP1A1
ATP1A2 ATP1A3 ATP1A4 ATP2A1 ATP2A2 ATP2A3 ATP2B1 ATP2B2 ATP2B3 ATP2B4 ATP4A ATP5F1A ATP5F1B ATP5F1C ATP5ME ATP5MG ATP5PO ATP6V1A ATP6V1B2 ATP6V1H ATR ATRX ATXN10 ATXN2L AURKA
AURKB AZI2 B3GAT3 BABAM1 BABAM2 BACH2 BAG4 BAG6 BAZ1A BCAP31 BCAS2 BCKDHA BCL7C BCLAF1 BEND5 BID BLM BLVRB BMP2K BOLA2 BPNT1 BRD2 BRD4 BRD7 BRD8
BRIX1 BTAF1 BUB1 BUB1B BUB3 BYSL BZW1 BZW2 C10orf90 C11orf58 C11orf68 C18orf32 C1QBP C8orf33 CACYBP CAD CALCOCO2 CALD1 CALM1 CALML5 CALR CAMK1D CAMK2D CAMK2G CAMKK2
CAND1 CANX CAP1 CAPG CAPN1 CAPN2 CAPNS1 CAPRIN1 CAPZA1 CAPZA2 CAPZB CARD10 CARD9 CARM1 CARS1 CASP3 CAT CAVIN1 CBL CBR1 CBR3 CBS CBX3 CCAR1 CCDC22
CCNB1 CCNT1 CCT2 CCT3 CCT4 CCT5 CCT6A CCT7 CCT8 CD2AP CD9 CDC16 CDC20 CDC23 CDC27 CDC37 CDC5L CDC73 CDH1 CDH12 CDIPT CDK1 CDK12 CDK13 CDK2
CDK3 CDK4 CDK5 CDK5RAP2 CDK7 CDK9 CDKN2AIP CENPE CES2 CFL1 CHCHD3 CHD1L CHD3 CHD4 CHD7 CHD8 CHEK1 CHERP CHI3L1 CHLSN CHMP2A CHMP4B CHTOP CHUK CIRBP
CIZ1 CKAP4 CKAP5 CKB CLASP1 CLGN CLIC1 CLINT1 CLN6 CLNS1A CLP1 CLPX CLTA CLTB CLTC CLTCL1 CLU CMBL CNBP CNDP2 CNGA3 CNN2 CNN3 CNNM3 CNOT1
CNOT10 CNOT11 CNOT12 CNOT3 CNOT9 COA6 COASY COG1 COG4 COG6 COLGALT1 COPA COPB1 COPB2 COPE COPG1 COPG2 COPRS COPS2 COPS3 COPS4 COPS5 COPS6 COPS7A COPS7B
COPS8 COPZ1 CORO1C CORO7 COXFA4 CP CPA1 CPAP CPNE1 CPNE3 CPNE8 CPOX CPSF1 CPSF2 CPSF3 CPSF4 CPSF6 CPSF7 CPT1A CPVL CRKL CS CSDE1 CSE1L CSK
CSN2 CSNK1A1 CSNK1A1L CSNK2A1 CSNK2A2 CSNK2B CSTA CSTB CSTF3 CTNNA1 CTNNAL1 CTNNB1 CTNND1 CTPS1 CTPS2 CTR9 CTSA CTSD CTSH CTTN CUL1 CUL2 CUL3 CUL4A CUL4B
CUL9 CWC15 CYB5R4 CYCS CYFIP1 CYFIP2 CYP2C8 CYP4Z2P CYRIA CYRIB CYTH1 CYTH2 CYTH3 DAGLB DAP3 DARS1 DARS2 DAZAP1 DBN1 DCD DCPH1 DCTN1 DCTN2 DCUN1D1 DDB1
DDOST DDR1 DDX1 DDX17 DDX18 DDX19A DDX19B DDX20 DDX21 DDX23 DDX24 DDX27 DDX39A DDX39B DDX3X DDX3Y DDX4 DDX41 DDX42 DDX46 DDX47 DDX5 DDX6 DECR1 DENND3
DEPDC7 DGAT2L7P DGKE DGKG DGKH DGKZ DHCR24 DHCR7 DHRS2 DHX15 DHX16 DHX29 DHX30 DHX57 DHX8 DHX9 DIAPH1 DIAPH3 DIDO1 DKC1 DLAT DLD DLST DMAP1 DMD
DNAAF4 DNAAF5 DNAH3 DNAJA1 DNAJA2 DNAJA3 DNAJB1 DNAJB11 DNAJC10 DNAJC13 DNAJC7 DNAJC9 DNM1 DNM1L DNM2 DNM3 DNMT1 DOCK1 DOCK2 DOCK5 DOCK7 DOCK8 DOK1 DPF2 DPM1
DPY30 DPYSL2 DRG1 DSC1 DSC2 DSG1 DSP DSTN DTD1 DTYMK DUSP23 DUT DYNC1H1 DYNC1I2 DYNC1LI1 DYNC1LI2 DYNLL1 EBNA1BP2 ECH1 ECPAS ECT2 EDC4 EED EEF1A1 EEF1A1P5
EEF1A2 EEF1B2 EEF1D EEF1G EEF2 EEFSEC EFHD2 EFTUD2 EHD1 EHD4 EHMT1 EIF2AK4 EIF2B4 EIF2D EIF2S1 EIF2S2 EIF2S3 EIF3A EIF3B EIF3C EIF3D EIF3E EIF3F EIF3G EIF3H
EIF3I EIF3K EIF3L EIF3M EIF4A1 EIF4A2 EIF4A3 EIF4B EIF4E EIF4G1 EIF4G2 EIF4G3 EIF4H EIF5A EIF5A2 EIF5B EIF6 ELAVL1 ELF2 ELMO1 ELMO2 ELN ELP1 EMD ENAH
ENO1 ENO2 EPB41L2 EPB41L3 EPCAM EPDR1 EPN1 EPPK1 EPRS1 EPS15 EPS15L1 EPS8L2 ERAL1 ERAP1 ERCC1 ERCC6L ERGIC3 ERH ERLIN1 ERLIN2 ERP44 ESD ESYT1 ESYT2 ETF1
ETFA ETHE1 ETV6 EWSR1 EXOC1 EXOC2 EXOC3 EXOC4 EXOC5 EXOC7 EXOSC1 EXOSC10 EXOSC2 EXOSC4 EXOSC6 EXOSC9 EZR F7 F8 FAF1 FAF2 FAM120A FAM91A1 FANCD2 FANCI
FAR1 FAR2 FARSB FAU FBL FBXO22 FBXO6 FDFT1 FEN1 FER FERMT1 FERMT2 FERMT3 FGA FGFR1 FHOD1 FIG4 FIP1L1 FIS1 FKBP1A FKBP4 FKBP5 FKBP8 FLCN FLG
FLG2 FLII FLNA FLNB FLNC FLOT1 FN1 FNIP1 FNTA FNTB FOXK1 FOXK2 FSCN1 FTSJ3 FUBP1 FUBP3 FUS FYCO1 FYTTD1 G3BP1 G3BP2 G6PD GABARAP GABARAPL1 GABARAPL2
GAK GALK1 GANAB GAPDH GAR1 GARS1 GART GATAD2A GATAD2B GCDH GCN1 GDI1 GDI2 GEMIN4 GEMIN5 GEMIN6 GFAP GFM1 GFPT1 GFPT2 GGH GIGYF2 GLA GLMN GLO1
GLRX3 GLUD1 GMDS GMPPA GMPS GNA12 GNA13 GNA14 GNAI2 GNAI3 GNAL GNAO1 GNAS GNAT3 GNB1L GNB3 GNE GNL3 GNPAT GOLGA4 GOLGA7 GOLGB1 GOPC GOT1 GOT2
GP1BB GPA33 GPC4 GPC6 GPI GPN1 GPRC5A GPS2 GRB2 GRK2 GRK3 GRSF1 GRWD1 GSDME GSK3A GSK3B GSN GSPT1 GSTK1 GSTP1 GTF2B GTF2I GTF3C1 GTF3C2 GTF3C3
GTF3C4 GTF3C5 GTPBP1 GTPBP4 GTPBP8 GULP1 GYG1 GYS1 H1-0 H1-1 H1-10 H1-2 H1-3 H1-4 H2AC13 H2AC21 H2AC4 H2AX H2AZ2 H2BC13 H2BC17 H2BC21 H3-3A H3-4 H4C6
HACD3 HACL2 HADH HADHA HADHB HARS1 HAT1 HAUS5 HAUS7 HAX1 HBA2 HBD HBE1 HBG1 HBG2 HBS1L HBZ HDAC1 HDAC2 HDAC5 HDAC6 HDHD5 HDLBP HEATR1 HEATR3
HEBP2 HELLS HERC2 HIC2 HIP1 HIP1R HIRA HK2 HLA-A HLA-B HLA-H HLTF HMGA1 HMGB1 HMGB2 HNRNPA0 HNRNPA1 HNRNPA2B1 HNRNPA3 HNRNPAB HNRNPC HNRNPCL1 HNRNPD HNRNPDL HNRNPF
HNRNPH1 HNRNPH2 HNRNPH3 HNRNPK HNRNPL HNRNPM HNRNPR HNRNPU HNRNPUL1 HNRNPUL2 HP1BP3 HPRT1 HRNR HSD17B10 HSD17B4 HSDL2 HSP90AA1 HSP90AA2P HSP90AA4P HSP90AB1 HSP90AB2P HSP90AB4P HSP90B1 HSPA12A HSPA1B
HSPA1L HSPA4 HSPA4L HSPA5 HSPA6 HSPA7 HSPA8 HSPA9 HSPB1 HSPD1 HSPE1 HSPH1 HTATSF1 HUWE1 HYOU1 IARS1 IARS2 ICAM4 IDH1 IDH2 IDS IGF2BP1 IGF2BP2 IGF2BP3 IGF2R
IGHG1 IGHG2 IGHM IGKC IGKV1-5 IGLC1 IGLL1 IK IKBIP IKBKB IKBKE IKBKG ILF2 ILF3 ILK ILKAP IMMT IMPDH2 INA INPP4B INPPL1 INTS1 INTS12 INTS13 INTS3
INTS6 INTS8 IPO4 IPO5 IPO7 IPO8 IPO9 IQCB1 IQGAP1 IQGAP2 IQGAP3 IQSEC1 IRS4 ISG15 IST1 ITGA5 ITGA6 ITGB1 ITGB2 ITGB4 ITPK1 ITSN2 JUP KANK2 KANSL1
KARS1 KBTBD6 KCNAB1 KCNH2 KCTD12 KCTD3 KDM1A KEAP1 KHDRBS1 KHSRP KIDINS220 KIF11 KIF21A KIF26A KIF27 KIF2C KIF3A KIF4A KIF5A KIF5B KIF5C KIFBP KLC1 KLC4 KLHL12
KLK3 KMT2D KNL1 KNTC1 KPNA1 KPNA2 KPNB1 KRAS KRT1 KRT10 KRT13 KRT14 KRT15 KRT16 KRT17 KRT18 KRT19 KRT2 KRT24 KRT27 KRT3 KRT4 KRT5 KRT6A KRT6B
KRT6C KRT7 KRT71 KRT75 KRT76 KRT77 KRT78 KRT8 KRT80 KRT82 KRT9 KTI12 KTN1 KYAT3 KYNU LAMB2 LANCL1 LAP3 LARP1 LARP4B LARS1 LAS1L LASP1 LATS1 LBR
LCP1 LDHA LDHB LDLRAP1 LENG9 LEO1 LETM2 LGALS1 LGALS3 LGALS3BP LGALS4 LGALS7B LGMN LGR4 LIMA1 LIMS1 LIMS2 LIN7C LLGL1 LLGL2 LMAN2 LMNA LMNB1 LMO7 LONP1
LPCAT1 LPCAT2 LRFN4 LRP1B LRP4 LRPPRC LRRC1 LRRC40 LRRC47 LRRC59 LRRC8C LRWD1 LSM2 LSM3 LTBP4 LTN1 LTV1 LUC7L2 LYAR LYPLA1 LYPLA2 LYZ M6PR MACC1 MACF1
MACROD1 MACROH2A1 MAD1L1 MAGED1 MAGED2 MAGEE2 MAGOH MAN1B1 MAP1A MAP1B MAP1LC3A MAP1LC3B MAP1S MAP2 MAP2K2 MAP2K3 MAP2K4 MAP2K7 MAP3K1 MAP3K11 MAP3K3 MAP4 MAP7 MAP7D1 MAPK1
MAPK13 MAPK14 MAPK3 MAPK8 MAPRE1 MARCKS MARCKSL1 MARK2 MARK3 MARK4 MARS1 MAT2A MATR3 MBD3 MBNL1 MCCC2 MCM2 MCM3 MCM4 MCM5 MCM6 MCM7 MCMBP MDH1 MDH2
MDM2 MDN1 MED12 MED12L MED14 MED16 MED4 MELK MEMO1 METTL13 MIF MINPP1 MLEC MLH1 MLKL MMP2 MOB1A MOGS MORF4L1 MORF4L2 MOV10 MPDZ MPP2 MPRIP MRE11
MROH1 MRPL19 MRPL43 MRPS11 MRPS14 MRPS22 MRPS23 MRTO4 MSH2 MSH6 MSN MTA2 MTA3 MTAP MTHFD1 MTHFD1L MTREX MVB12A MVP MX1 MYBBP1A MYCBP2 MYG1 MYH1 MYH10
MYH11 MYH14 MYH9 MYL12A MYL12B MYL6 MYL6B MYO15B MYO18A MYO1B MYO1C MYO1E MYO1F MYO6 NAA10 NAA15 NAA38 NACA NACA4P NACC1 NADSYN1 NANS NAP1L1 NAP1L4 NAPA
NASP NAT10 NBN NBR1 NCAPD2 NCAPG NCAPH NCK1 NCK2 NCKAP1 NCKAP1L NCOA5 NCOA7 NCOR1 NCOR2 NCSTN NDC80 NDRG1 NDUFA2 NDUFS1 NDUFS3 NEDD4 NEK1 NEK9 NELFB
NELFCD NF1 NF2 NFIC NFKB1 NFKB2 NHERF1 NIBAN1 NIBAN2 NIF3L1 NIP7 NIPBL NIPSNAP1 NIPSNAP2 NKRF NKTR NME1 NME2 NOLC1 NOMO1 NONO NOP10 NOP2 NOP56 NOS2
NPEPPS NPM1 NQO1 NQO2 NR2C2 NR2F2 NR2F6 NRDC NRF1 NRG1 NSDHL NSF NSMAF NSUN2 NSUN5 NTPCR NUAK1 NUCLEOLIN NUDC NUDT1 NUDT16L1 NUDT21 NUDT4 NUF2 NUMA1
NUP107 NUP153 NUP155 NUP188 NUP210 NUP214 NUP37 NUP88 NUP93 NXF1 OAT OCIAD2 OGDH OGDHL OLA1 OPA1 OPLAH OR8D2 ORC2 ORC3 OSBP OTUB1 OTULINL OXSR1 P4HB
PA2G4 PABPC1 PABPC3 PABPC4 PABPN1 PAFAH1B3 PAICS PAK1 PAK4 PALM2AKAP2 PALS1 PAPPA PARP1 PARP4 PARVA PARVB PATJ PAXIP1 PBRM1 PCBD1 PCBP1 PCBP2 PCF11 PCK1 PCK2
PCM1 PCMT1 PCNA PCNT PDCD10 PDCD6 PDCD6IP PDE4DIP PDHA1 PDHB PDIA3 PDIA4 PDIA6 PDLIM7 PDPK1 PDRG1 PDS5A PDXK PDZD8 PEF1 PELO PELP1 PES1 PFDN2 PFKFB2
PFKFB3 PFKL PFKM PFKP PFN1 PFN2 PGAM1 PGAM2 PGAM5 PGK1 PGM2 PHB1 PHB2 PHF5A PHGDH PHKA1 PHKA2 PHKG2 PHLDB1 PI4KA PICALM PIGK PIGS PIK3C2A PIK3R2
PIK3R4 PIM1 PIN1 PIP PIP4K2C PITPNB PKLR PKM PKN1 PKN2 PKP1 PKP3 PLA1A PLA2G4A PLAA PLCB3 PLCD3 PLEC PLEK2 PLIN3 PLK1 PLLP PLOD1 PLOD3 PLRG1
PLS1 PLS3 PMVK PNKD PNMA2 PNN PNP POF1B POFUT2 POGZ POLD1 POLE POLR1A POLR1B POLR1C POLR1E POLR1F POLR1G POLR2A POLR2B POLR2E POLR3D POLR3E POTEE POTEKP
PPA1 PPA2 PPFIA1 PPIA PPIB PPID PPIH PPIL1 PPL PPM1A PPM1B PPM1D PPP1CA PPP1CB PPP1CC PPP1R12A PPP2CA PPP2CB PPP2R1A PPP2R1B PPP2R2A PPP2R2B PPP2R2D PPT1 PRCC
PRDX1 PRDX2 PRDX3 PRDX4 PRDX6 PRH2 PRKAA1 PRKAA2 PRKAB1 PRKAB2 PRKACA PRKACB PRKAG1 PRKAG2 PRKAR1A PRKAR1B PRKAR2A PRKAR2B PRKCA PRKCD PRKCI PRKCSH PRKCZ PRKD1 PRKDC
PRKG1 PRMT1 PRMT5 PRP4K PRPF19 PRPF3 PRPF38B PRPF39 PRPF40A PRPF6 PRPF8 PRPH PRPS2 PRR12 PRR4 PRRC2C PRXL2A PSAT1 PSIP1 PSMA1 PSMA2 PSMA4 PSMA5 PSMA6 PSMA7
PSMB1 PSMB2 PSMB4 PSMB5 PSMC1 PSMC2 PSMC3 PSMC4 PSMC5 PSMC6 PSMD1 PSMD11 PSMD12 PSMD13 PSMD14 PSMD2 PSMD3 PSMD4 PSMD6 PSMD7 PSMD9 PSME3 PSPC1 PSTPIP2 PTBP1
PTBP2 PTBP3 PTCH2 PTER PTGES2 PTGES3 PTGR3 PTK2B PTPN11 PTPN13 PTPN14 PTPN23 PTPN9 PUF60 PUM1 PUM2 PURA PUS1 PWP1 PYCR1 PYCR2 PYGB QARS QKI QPCT
QTRT2 RAB10 RAB11A RAB11B RAB11FIP5 RAB15 RAB1A RAB33B RAB35 RAB39A RAB3GAP2 RAB5B RAB5C RAB6A RAB7A RABL6 RAC1 RAC2 RACGAP1 RACK1 RAD18 RAD21 RAD50 RAE1 RAF1
RALA RALB RALY RAN RANBP1 RANBP2 RANBP6 RANBP9 RANGAP1 RAP1B RAP2B RAP2C RAPGEF2 RAPGEF6 RARS1 RASSF1 RASSF5 RAVER1 RBBP4 RBBP5 RBBP6 RBBP7 RBM10 RBM12B RBM14
RBM15 RBM15B RBM17 RBM22 RBM28 RBM3 RBM34 RBM39 RBM4 RBM45 RBM7 RBMX RBMXL2 RCBTB1 RCC1 RCC2 RCN1 RCN2 RCOR1 RDX REPS1 RFC2 RFC3 RFC4 RFC5
RFX1 RFX5 RFX7 RGS3 RHEB RHOT1 RHOT2 RIF1 RING1 RIOK1 RNF130 RNF17 RNF2 RNF32-DT RNH1 RNMT RNPEP RNPS1 RO60 ROCK1 ROCK2 RPA1 RPAP3 RPF2 RPL10
RPL10A RPL10L RPL11 RPL12 RPL13 RPL13A RPL14 RPL15 RPL17 RPL18 RPL18A RPL19 RPL21 RPL22 RPL23 RPL23A RPL24 RPL26 RPL26L1 RPL27 RPL27A RPL28 RPL3 RPL30 RPL31
RPL32 RPL35 RPL35A RPL36 RPL37A RPL38 RPL4 RPL5 RPL6 RPL7 RPL7A RPL7L1 RPL8 RPLP0 RPLP1 RPLP2 RPN1 RPN2 RPS10 RPS11 RPS12 RPS13 RPS14 RPS15A RPS16
RPS17 RPS18 RPS19 RPS2 RPS20 RPS21 RPS23 RPS24 RPS25 RPS26 RPS27 RPS28 RPS29 RPS3 RPS3A RPS4X RPS5 RPS6 RPS6KA1 RPS6KA2 RPS6KA3 RPS6KA4 RPS6KA6 RPS6KB2 RPS7
RPS8 RPS9 RPSA RPTN RRAS RRBP1 RRM1 RRP1 RRS1 RSL1D1 RSU1 RTCB RTKN2 RUVBL1 RUVBL2 RXRB S100A11 S100A16 S100A7 S100A8 S100A9 S1PR5 SAA4 SACS SAFB
SAFB2 SAG SAMHD1 SAR1A SAR1B SARNP SARS1 SART1 SART3 SCAF1 SCAF8 SCAMP3 SCAP SCCPDH SCFD2 SCO2 SCP2 SCRIB SCYL1 SCYL2 SDC3 SDCBP SDF4 SDHA SDHB
SEC22B SEC23A SEC23B SEC24A SEC24B SEC24C SEC31A SEC31B SEC61A1 SEC63 SEH1L SENP3 SEPTIN11 SEPTIN2 SEPTIN7 SEPTIN9 SERBP1 SERPINA12 SERPINB1 SERPINB13 SERPINB2 SERPINB3 SERPINB4 SERPINB6 SERPINB8
SERPIND1 SERPINH1 SET SETDB2 SETX SF1 SF3A1 SF3A2 SF3A3 SF3B1 SF3B2 SF3B3 SF3B4 SFI1 SFN SFPQ SFXN1 SFXN3 SGPL1 SGTA SH3BP1 SHC1 SHMT1 SHMT2 SHOC2
SHROOM3 SHTN1 SIK2 SIK3 SIN3A SIRT1 SIRT7 SLC16A1 SLC1A5 SLC25A1 SLC25A12 SLC25A13 SLC25A24 SLC25A3 SLC25A5 SLC25A6 SLC2A1 SLC3A2 SLC48A1 SLC6A9 SLC7A5 SLIRP SLK SMARCA2 SMARCA4
SMARCA5 SMARCAD1 SMARCB1 SMARCC1 SMARCC2 SMARCD1 SMARCE1 SMC1A SMC2 SMC3 SMC4 SMCHD1 SMG1 SMN2 SMURF1 SNAPC4 SNAPIN SND1 SNRNP200 SNRNP40 SNRNP70 SNRPA SNRPA1 SNRPB SNRPB2
SNRPC SNRPD1 SNRPD2 SNRPD3 SNRPE SNRPF SNRPG SNUPN SNW1 SNX12 SNX2 SNX27 SNX3 SNX5 SPAG17 SPATA7 SPEN SPIN1 SPIN3 SPINDOC SPR SPTAN1 SPTBN1 SQOR SQSTM1
SREK1 SRI SRM SRP14 SRP19 SRP54 SRP68 SRP72 SRP9 SRPK1 SRPRA SRPX SRRM1 SRRM2 SRRT SRSF1 SRSF10 SRSF11 SRSF2 SRSF3 SRSF4 SRSF5 SRSF6 SRSF7 SRSF9
SSB SSBP1 SSR1 SSR4 SSRP1 SSUH2 ST13P4 STAB1 STAG1 STAG2 STARD10 STAT1 STAT3 STAT5B STAU1 STBD1 STIP1 STK10 STK24 STK3 STK38 STK38L STK4 STMN1 STOM
STON2 STRAP STRBP STRN3 STUB1 STXBP2 STXBP5 SUB1 SUGT1 SUMO1 SUMO2 SUMO3 SUN2 SUPT16H SUPV3L1 SURF4 SYK SYMPK SYNCRIP SYNE1 TAB1 TAF12 TAF15 TAF5L TAF9
TAGLN2 TALDO1 TANC2 TANK TAOK1 TARDBP TARS1 TBC1D15 TBC1D2B TBC1D4 TBK1 TBKBP1 TBL1XR1 TCERG1 TCOF1 TCP1 TEAD3 TECR TEFM TENM3 TEX10 TF TFAM TFG TFRC
TGM1 TGM3 TGM4 THAP1 THOC1 THOC2 THOC6 THRAP3 TIA1 TIAL1 TIMM44 TIMM50 TKFC TKT TLN1 TLN2 TMED10 TMED2 TMED9 TMEM109 TMEM160 TMEM33 TMOD2 TMOD3 TMPO
TMX1 TNFAIP2 TNIK TNK1 TNK2 TNPO1 TNPO2 TNRC6B TNS3 TOMM34 TOP1 TOP2A TOX4 TP53BP1 TP53BP2 TP53I3 TP63 TPD52 TPD52L2 TPI1 TPM1 TPM3 TPM4 TPP1 TPR
TPT1 TPX2 TRA2A TRABD TRAFD1 TRAP1 TRAPPC1 TRAPPC10 TRAPPC11 TRAPPC12 TRAPPC13 TRAPPC3 TRAPPC4 TRAPPC6A TRAPPC8 TRIM21 TRIM25 TRIM28 TRIM41 TRIP12 TRIP13 TRMT1L TRPV4 TRRAP TRUB1
TSG101 TSLIG3B TSPAN8 TSR1 TSR2 TTC39B TTC4 TTC9C TTK TTLL12 TTN TTR TUBA1A TUBA1B TUBA1C TUBA3C TUBA3E TUBA4A TUBA8 TUBAL3 TUBB TUBB1 TUBB2A TUBB2B TUBB3
TUBB4A TUBB4B TUBB6 TUBB8 TUBG1 TUBGCP2 TUBGCP3 TUBGCP4 TUFM TWF1 TXN TYMS U2AF1 U2AF2 U2SURP UACA UBA1 UBA5 UBA52 UBA7 UBAP2L UBB UBC UBD UBE2L3
UBE2M UBE2N UBE2NL UBE2O UBE2Q1 UBE2S UBE3C UBL4A UBL5 UBN1 UBQLN1 UBR4 UBR5 UBXN1 UCHL5 UCK2 UGDH ULK3 UMPS UNC45A UNC80 UPF1 UPF2 UQCRC2 USO1
USP10 USP15 USP2 USP24 USP39 USP48 USP9X UTP18 UTRN VAC14 VAMP8 VAPA VARS1 VASP VCAM1 VCL VCP VDAC1 VDAC2 VIM VKORC1 VPS33A VPS33B VPS35 VPS36
VPS45 VPS51 VPS54 VRK1 VSNL1 VTA1 VTN WAPL WASHC5 WBP2 WDFY3 WDR1 WDR11 WDR18 WDR26 WDR33 WDR36 WDR45B WDR48 WDR5 WDR6 WDR77 WIZ WRNIP1 XPNPEP3
XPO1 XPO4 XPO5 XPO6 XPO7 XPOT XRCC4 XRCC5 XRCC6 XRN2 YAE1 YAP1 YARS1 YBEY YBX1 YBX3 YEATS4 YES1 YLPM1 YME1L1 YTHDC2 YTHDF2 YWHAB YWHAE YWHAG
YWHAH YWHAQ YWHAZ YY1 ZBTB4 ZBTB7C ZC3H15 ZC3H4 ZC3HAV1L ZC3HC1 ZCCHC8 ZMPSTE24 ZNF207 ZNF326 ZNF510 ZNF568 ZNF638 ZNF676 ZNFX1 ZRANB2 ZW10 ZWILCH ZYX
